Phenotype: normal cytosolic calcium level
Species: Schizosaccharomyces pombe
Database: PomBase single-locus phenotype annotations
Description: A cell phenotype observed in the vegetative growth phase of the life cycle in which the amount of calcium ion measured in the cytosol is normal (i.e. indistinguishable from wild type).
Identifier: FYPO:0004440
Synonyms: normal cytosolic calcium ion level; normal cytosolic calcium level during vegetative growth; normal levels of free cytosolic calcium
Parent terms: is a normal cellular calcium level; is a normal level of substance in cytosol

Genes whose perturbation gives this phenotype (2):
- cam1 (calmodulin): cam1-1 (unknown, Not assayed or wild type, reporter gene assay) PMID:21811607
- trp663 (TRP-like ion channel protein): trp663+ (wild_type, Overexpression, reporter gene assay) PMID:21811607
